# DNA-binding transcription repressor activity

Organism: Escherichia coli K-12
Source: Gene Ontology annotations
Aspect: molecular function
Evidence codes: IBA biological aspect of ancestor; IDA direct assay; IEA electronic annotation; IMP mutant phenotype; IPI physical interaction; NAS non-traceable author statement

A DNA-binding transcription factor activity that represses or decreases the transcription of specific gene sets.

Genes annotated directly (25):
- alaS (alanine--tRNA ligase/DNA-binding transcriptional repressor): enables, IDA PMID:6264314
- araC (DNA-binding transcriptional dual regulator AraC): enables, IMP PMID:24272778
- arcA (DNA-binding transcriptional dual regulator ArcA): enables, IPI with RefSeq:NC_000913.3 PMID:24146625
- csgD (DNA-binding transcriptional dual regulator CsgD): enables, IPI with RefSeq:NC_007779.1 PMID:21421764
- dgoR (DNA-binding transcriptional regulator DgoR): enables, IMP PMID:30455279
- fis (DNA-binding transcriptional dual regulator Fis): enables, IPI with RefSeq:NC_019062.1 PMID:21778209
- fur (DNA-binding transcriptional dual regulator Fur): enables, IMP PMID:11466300; IPI with RefSeq:NC_011333.1 PMID:11466300; IPI with RefSeq:NC_000913.2 PMID:2644221; IEA
- H-NS: enables, IPI with RefSeq:NC_000913.3 PMID:20015147; IPI with RefSeq:NC_000913.3 PMID:21708124; IBA
- hipA (serine/threonine-protein kinase toxin HipA): enables, IPI with RefSeq:NC_012892.2 PMID:8021189
- hipB (antitoxin/DNA-binding transcriptional repressor HipB): enables, IPI with RefSeq:NC_012892.2 PMID:8021189
- lacI (DNA-binding transcriptional repressor LacI): enables, IDA PMID:2826131
- lexA (DNA-binding transcriptional repressor LexA): enables, IPI with RefSeq:NC_000913.2 PMID:10760155; IBA
- lldR (DNA-binding transcriptional dual regulator LldR): enables, IMP PMID:18263722
- lrp (DNA-binding transcriptional dual regulator Lrp): enables, IMP PMID:10216857; IPI with RefSeq:NC_000913.2 PMID:10216857; IMP PMID:8144448; IPI with RefSeq:NC_000913.2 PMID:8144448
- malI (DNA-binding transcriptional repressor MalI): enables, IMP PMID:20141531
- nanR (DNA-binding transcriptional dual regulator NanR): enables, IMP PMID:12897000
- narL (DNA-binding transcriptional dual regulator NarL): enables, IPI with RefSeq:NC_000913.2 PMID:19251855
- nikR (DNA-binding transcriptional repressor NikR): enables, IMP PMID:10787413; IPI with RefSeq:NC_000913.3 PMID:10787413
- purR (DNA-binding transcriptional repressor PurR): enables, IDA PMID:2198266; IDA PMID:3058704
- putA (fused DNA-binding transcriptional repressor/proline dehydrogenase/1-pyrroline-5-carboxylate dehydrogenase PutA): enables, IDA PMID:18586269; IEA
- racR (DNA-binding transcriptional regulator RacR): enables, IDA PMID:29205228
- rcsB (DNA-binding transcriptional activator RcsB): enables, IDA PMID:12864862
- relB (antitoxin/DNA-binding transcriptional repressor RelB): enables, IMP PMID:19747491; IPI with RefSeq:NC_000913.2 PMID:19747491
- relE (mRNA interferase toxin RelE): enables, IMP PMID:19747491; IPI with RefSeq:NC_000913.2 PMID:19747491
- zur (DNA-binding transcriptional repressor Zur): enables, IPI with RefSeq:NC_000913.3 PMID:10816566

Genes annotated directly: enables, IBA (5):
frmR, rcnR, stpA, umuD, ymfK

Complexes and other annotated entities (2):
- rcsAB DNA-binding transcription factor complex: enables, NAS PMID:12864862
- HipBA toxin-antitoxin complex: enables, IDA PMID:1715862

Identifier: GO:0001217
Parent terms: is a DNA-binding transcription factor activity
